Disease: leukodystrophy, hypomyelinating, 14
Species: Homo sapiens
Database: GenCC gene-disease validity submissions
Identifier: MONDO:0033486

Genes (1):
- UFM1 (ubiquitin fold modifier 1): strong (autosomal recessive, Labcorp Genetics (formerly Invitae)) PMID:28931644 PMID:29868776; definitive (autosomal recessive, G2P) PMID:29868776; strong (autosomal recessive, PanelApp Australia) PMID:28931644 PMID:29868776; definitive (autosomal recessive, ClinGen) PMID:27545674 PMID:28931644
